Set: Kurczynski Casperson syndrome
Species: Homo sapiens
Database: Enrichr library Rare Diseases AutoRIF ARCHS4 Predictions
Set type: genes associated with a disease
Resource: https://amp.pharm.mssm.edu/geneshot/

Genes (200):
GPC1, ATXN7L3, EFEMP2, POFUT2, P4HB, MINK1, BOK, ATRN, TTYH3, TBC1D2B, TIMP2, ARFGAP1, KHNYN, PLCG1, SASH1, SELENON, TRIO, SPTAN1, INTS1, ABL1, FBLN2, PNPLA6, ACTN1, CDC42BPB, CLPTM1,
MOGS, ZDHHC5, RUSF1, INPPL1, AKT1, ARHGEF17, NDST1, PTPRS, LAMB2, RRBP1, CYTH3, NACC1, C1S, DDR2, COL1A1, HDLBP, SLIT3, TRAM2, MAP4, BAG6, ANGPTL2, TLN1, CTIF, ZC3H7B, SLC12A4,
LAMP1, PLXNA1, ARHGEF40, GANAB, NID1, FAM168B, SH3PXD2B, ACIN1, SLC39A7, HTT, ADGRA2, NFATC4, RCN3, TM9SF4, NACC2, DLST, ARHGAP35, ITGB5, TNS3, SURF4, LSS, SH3BP4, TSPAN9, APP, PHRF1,
FKBP10, ZCCHC24, PRKACA, COL5A2, COL6A2, LRP1, CLCN7, SPTBN1, TBC1D9B, EMILIN1, ADD1, NOMO1, DENND5A, EXT1, LRP10, COL16A1, FBN1, ANO6, GNB1, HTRA1, TBC1D16, TAOK2, TMEM63B, SKI, H6PD,
SUPT6H, ZSWIM8, LZTS2, TFE3, PBX2, VASN, SH3BP5L, ERF, GRINA, DAG1, MPRIP, CHPF, SLC4A2, ISY1-RAB43, PLEKHM2, SH3PXD2A, ANKRD52, KIRREL1, SIN3B, SBF1, GAA, BCL9L, SEC61A1, COL12A1, CD81,
PCOLCE, MYO1C, LAMB1, PXDC1, SNX33, NUCB1, CKAP4, PRRC2B, SEPTIN9, LASP1, AP3D1, CARM1, PARVA, PTPN23, KDM5C, FLNA, IGF2R, ALDH4A1, COL5A1, CTDSP2, PRRC2A, PDGFRB, NOP9, RP11-958N24.1, SCARF2,
PLOD1, PTK7, CNOT12, VAV2, PIP5K1C, MYH9, EVC, SORBS3, CD248, NCOR2, RAB11FIP5, MRC2, SDF4, SLC39A14, FN1, NOTCH2, CENPB, C1R, PPP6R2, ATN1, NFE2L1, SLC38A10, CIC, GLUD1, CDH11,
FURIN, FBXL19, EXOC7, GPR107, ADAMTS2, SCAF1, PRRX1, FSTL1, LAMC1, HEG1, NAGLU, TMEM127, COL6A1, COL18A1, DVL3, MXRA8, SREBF2, MEGF8, STRN4, UPF1, CHPF2, PLXNB2, SERPINH1, ARHGEF11, DAB2IP
